Organism: Homo sapiens
Source: Enrichr library TargetScan microRNA 2017
Set type: predicted targets of a microRNA
Resource: http://www.targetscan.org/

Genes (1743):
SRGAP2, CLSPN, MPPED1, MYO10, IKZF4, DOT1L, CACNA1B, HMOX2, DENND1B, DZIP1, HCAR3, RBM4, PVR, CFAP300, CELSR3, RASL12, CMTM5, PSAP, NT5M, NSL1, SLC16A2, RMDN2, FEM1C, SRRM3, CMKLR1,
SERPINF2, ST7L, SNX27, ZNF280B, KCNQ3, BLOC1S3, SH2B3, NDST1, CCNG2, TSPYL6, CFAP298, MKI67, DOK6, CELF3, LYRM7, TNKS, TGIF2, MAP4, PDZD11, ZER1, PMM1, PDE4D, MROH9, BMPR2, TOR4A,
PIKFYVE, LEFTY2, IPO13, PKHD1, RSL1D1, SYNPO, FAM120AOS, BORCS5, ARL11, SEC63, ABHD11, CCDC186, OCLN, OSR1, KSR2, PIAS3, LASP1, EDARADD, PLXNB1, TRPS1, UBQLN2, PLIN2, SPTBN1, A1CF, EPN2,
SIRT5, PANK1, PLAC4, SATB2, FAM193A, RNF185, ABCG5, EDC3, KLHL24, TYRP1, PRLR, TSHZ2, ARIH1, FBXO36, IMPDH1, TSC22D1, CARHSP1, DCLK1, ZRANB1, TRAM2, SEMA4A, RPL28, ULK2, MAP7, KIAA0586,
NAMPT, AUTS2, CLSTN1, TMLHE, SERP1, PLCD4, NOCT, KIAA0513, CADM4, CALHM1, SYT3, CCDC33, EXOC3-AS1, RBM3, DLG2, KMT2D, DDX3Y, SYNGR1, RABEP1, SLC7A7, MEGF9, MUC4, ERCC1, SH3PXD2B, DLGAP2,
ENAH, HID1, KCNMA1, KRT24, IL17RD, FRMD4A, AVPR1B, SNX1, EXTL1, DPH6, CBL, SLC35B2, TMEM164, NANOS1, CD84, VASH1, RSPO4, PDPR, MPPED2, GPR153, MAT2B, ARB2A, RNASE11, TAB3, PAPOLG,
PBRM1, TMEM168, SLC6A8, NRIP3, SMU1, UTP25, SELENOS, CTTNBP2NL, CSRP2, NCOA3, PITPNM3, TMEM52, TIGD6, KRT80, INSR, SECISBP2L, ANKH, TFPI, KIAA0040, SMC4, ATRNL1, NALF2, CELF5, GPR155, PRIMA1,
SMC1A, SLC2A4RG, TFDP2, OCRL, NECAB1, GRID1, FPGT, FNDC9, RAB15, SCML2, PSD4, PXT1, AP2M1, CAMTA1, SVIL, SPECC1L, MON2, SNTB1, FZD3, PAIP2B, PSMB2, CCDC73, CC2D2A, PHEX, DMWD,
SLC6A17, CHERP, RANBP3, LATS2, EML3, PLEKHG4B, RSL24D1, SLC35D1, RPP30, ABCB8, CACNA1E, QSOX1, WWOX, ZNF627, DCUN1D4, SLC11A1, VGLL3, GPR173, PCP4L1, ESCO1, SCN5A, CANX, GOPC, TVP23A, KRTAP5-8,
EHD2, GLYR1, TM4SF18, ZNF621, FOXJ1, LRRC75A, UBAP1, ADRA2B, SEPTIN5, ERCC4, KCTD7, PHYHD1, AQP2, C17orf75, RALGPS1, PTPN18, RNF182, MAP3K2, IGF2BP1, SLC38A1, TNFAIP1, OPHN1, TMEM170B, SEC22A, GRID2IP,
STMN2, PRR34, PPCDC, TCF24, UNC5CL, EPHA10, GFPT1, ZRANB2, C9orf57, NSUN4, CCND1, SPOCK1, TMEM144, SPATA3, ANKFY1, TMEM132B, VTI1A, EIF4E3, TNFSF4, CASP10, IPCEF1, RIT1, RASSF2, ERCC6L2, CLDN2,
CDS2, PTGR3, CBX6, PABIR3, ARHGEF9, TMEM120B, ATXN1L, MAFF, RBM12B, GATC, TBL1XR1, SMARCC1, MTM1, KCNA1, RHOG, PPP6C, KIF6, PAG1, MDM4, HUWE1, DENND5B, KCNN3, HPCA, PSEN1, RBMS2,
STN1, YAP1, AMBRA1, TMEM213, NMT1, TNFSF12, TXLNG, L3MBTL1, BARHL1, RTL10, RIMBP3B, UNC45B, TNFAIP2, AIG1, NEXMIF, BEAN1, RBM19, KLHL6, PURA, TESMIN, VPS39, FOXRED2, AGMAT, NPC1L1, OTUD7B,
SEZ6L, TBC1D3H, TET3, JOSD1, MED13, ADIPOR2, TUSC2, PFN2, LRRC8B, CTDSP2, ZBTB44, PLEKHG5, CLXN, ARPP19, ARRB1, AMPD3, DRAM1, RGS6, TMEM214, ACSL6, PDE6H, KCTD5, ATP9B, SS18L1, COL4A6,
HAPLN4, ZNF497, RAB6B, HLA-DPB1, NUP62, FAM135B, SMARCAD1, ATP2B2, ILRUN, S1PR2, KRT5, TMEM203, COG6, DAGLA, SBNO2, IMPA1, SYT2, ALDH8A1, MECP2, AGAP2, THEM6, ADAT2, TCAF1, RBFOX1, BEST3,
SLC35A4, CDK6, ZBTB39, ANKIB1, WDCP, FOXM1, SLC24A4, ZNF365, TMEM250, S100P, SLC47A1, SNX29, DBT, BOK, XRRA1, KRT77, RALGAPA2, AMMECR1L, NUTF2, NLGN4X, RPL32, QKI, RAB9B, FAF2, NHERF2,
BCAP29, VSIR, RNF135, CEP104, ZBTB34, C16orf86, THSD4, IL1R1, SLC2A3, VPS18, SKIL, ZNF592, ATP8B2, CHRM1, CHST6, KLF12, ANKS6, PPP1R8, FUT9, HNRNPC, HSPA5, GATAD2B, NSRP1, MICU1, DIO3,
MMP24, CELF6, CFAP263, ANTXR1, GTF2I, KIF3A, SCUBE3, GABRB2, KLHL22, IL17RA, UTP20, MYPN, BPIFC, SLC1A3, CNDP2, RPS23, NHSL3, CACNG8, PPP2R3A, BDH2, RGMA, FAM76A, KLK6, DNHD1, HYCC2,
DDA1, CYBC1, NHLRC4, KIF21A, MMP15, DCLRE1B, AK2, CSRNP3, MYL6, RGR, CYP3A4, SUCLA2, GADD45G, MATR3, CLIP2, ZDHHC22, CISD2, GOLGA6L6, SKA1, CACNG2, PAK1, POP4, DCAF5, DGKB, HPS5,
ZNF865, PCSK5, ASTN1, MYO1B, BAIAP2, TRIM25, PEX26, TMEM97, RHO, MPZ, SLC4A4, ZNF576, AURKA, SHCBP1, ARL16, LRRC58, TMPRSS11B, RAX2, TXLNB, CSF2RB, HMGA2, MICAL3, EDC4, POPDC1, WSCD2,
DIS3, PCDHAC1, PCLO, SGK3, CHRNB2, CAPN15, SSBP4, EPB41L5, RTF1, P2RY8, ZNF441, DYSF, DNAJC18, MDGA1, TNFRSF1B, RHOD, PUM2, FUCA2, ATP2A2, YTHDC1, SPICE1, BCORL1, CEACAM1, PCED1B, STAMBP,
C10orf105, ADAMTS9, PIRT, SLC22A3, BCL11A, UBE2K, CDC42EP3, SIRPA, TRIM67, SLAMF7, SPTBN4, CEP85, DCP1A, ADAMTSL5, NFIB, CCP110, PHAX, CYP4F3, CTSV, BCAT1, DACT1, C1orf116, SLC45A2, NTRK3, PPFIBP1,
NOTCH2NLA, BAG5, TSPAN16, MAGI3, RBBP9, EEIG2, RICTOR, FYB1, FHDC1, SALL1, UBFD1, TIMELESS, COLQ, THBD, APOLD1, FAM229B, TGFBR2, TCF7L2, SCAMP5, ALG10B, HDGF, PPP2R2C, GLI3, WWC3, SMAD1,
RUNX3, MAVS, MIOX, MGLL, FANCC, LMBR1L, CFLAR, KAAG1, RYR3, YWHAG, CHTF8, SYT9, CRACDL, TNK1, FLRT1, SH3TC2, C8orf44-SGK3, GRIA4, ALPG, PARVA, PPP1R11, ASB6, CMTM7, IGF1R, NKD1,
CYLD, TUB, TCTA, GLYCTK, UVRAG, LIM2, ESCO2, PFKFB4, ZNF490, GREM2, KDR, GGCX, KIF1C, ERC1, ANAPC2, NUGGC, NFATC1, MARCHF6, FLRT3, CWF19L1, LRAT, ZFP30, PHF12, MKNK1, GRIN2A,
CRPPA, HDAC7, LNX1, HIP1R, GATAD1, ESYT1, HS6ST3, USP51, EMCN, ABHD10, LCORL, SCYL3, FBXW7, MREG, PRKAB2, NTRK1, SV2B, JRK, KLHDC10, HEMK2, CDC14B, ENHO, ZNF660, CACNG7, SLC35D4,
ABL2, PPP1R1A, UBE2D2, RRP7A, PIM1, CCKAR, PTPRB, ITGA2, LYRM2, MLXIPL, GPR85, VHL, NATD1, RUSC2, VPS53, LRPPRC, MDFI, DNAL1, THRB, RRS1, RAB11FIP4, RBM27, ZNF529, SARDH, PGP,
APOOL, DRP2, SCAI, RIOK2, KLF3, MRPS11, ST6GALNAC5, PRRG4, STK24, SH3BP2, ZKSCAN2, CDCA4, PRG4, HDHD3, RNF168, PRMT1, CSNK1D, ADGRA3, SCN3B, ZNF425, WARS1, HSPB6, FADS2, GALNT6, ATAD2B,
KCNK2, CLDN19, PLAAT5, TMEM242, PGAP1, EPG5, USP9X, PRAMEF12, PBOV1, TCN2, MTMR6, OPA1, SPOCK2, OAS2, LUZP1, MAPDA, LZTS3, SFTPA1, APCDD1L, XPNPEP3, PRXL2B, NOL8, CCDC121, PIANP, PLEKHO2,
KDM7A, CENPP, CDR2L, CDON, PLXDC1, TMEM243, CNTD1, TBC1D3G, AP3B2, TBC1D3B, ETV4, TRMT2A, TAF9B, ATP2B3, MCM9, DSTYK, MTMR3, ITGB8, PTTG1IP, KIF2C, SLC22A2, ELK1, ZNF544, ELAPOR1, CAMKV,
TC2N, CARD8, IRF1, C1orf21, UBASH3B, S100PBP, NECTIN4, SKAP2, WRN, RUNX1T1, NMNAT2, PPM1D, NFX1, CCT3, SLCO1A2, MAGED4B, TMEM132D, GDPD4, GPR55, ARHGAP29, ENTREP3, NCCRP1, MRPL43, ELL, FRMD4B,
ODF2L, MMACHC, ADRA1A, XPO4, HBS1L, TMED1, TBC1D3F, FXN, ADM2, PPFIA2, MTF1, SSH2, TSEN2, COX18, STEEP1, ADAMTS15, VSIG10, B3GNT9, ADAMTS2, ATP5MC3, FIGNL2, DCX, TNFSF8, MED12L, SARM1,
MCOLN3, CCSAP, ZNF385C, TMEM53, SMAD2, GALNT10, HAUS2, CLIC6, SFRP1, TSPAN33, SC5D, APOL6, TRAIP, CEMP1, BLK, DSG4, ABLIM3, C3orf38, UBL4B, GSPT1, PLEKHG4, NTRK2, SCN4A, NEK9, ZNF81,
SIK1, RPL10, TET2, ADGRB1, SEC14L2, MAP1LC3C, ZBTB42, GLUL, CHST14, TMOD2, ZFYVE27, RD3, DNAJC27, ELF4, PLLP, IL6R, SEPTIN7, EGLN1, TLK2, NUDT4, GLIS2, SLC2A10, SLC4A8, IMPACT, GPRIN3,
SIRPB2, EPB41L4A, CEACAM3, PTGDR2, PPP1R9A, N4BP1, FBXO41, KPNA1, RFLNA, TP53RK, WDR83OS, CST9, KAZALD1, NRG2, DGKZ, ZMYM3, PARP8, PLCB2, CCNG1, HADHB, F8, CREB5, RASL11B, ZNF618, PDLIM4,
YAF2, DSC2, CARD6, TGM5, SLC15A2, USP46, C6orf47, TSPAN31, MTUS1, TOMM20, PCGF6, MAFG, CELSR1, A2ML1, CCND3, RIMBP3C, OTUB2, KLB, FAN1, ZNF502, HCAR2, SPRY2, GFAP, SH3PXD2A, TSPAN1,
ASAP3, C10orf95, KNCN, TSC1, SLAMF8, SPACA3, SLCO1C1, XK, MTRF1L, RANBP10, NRL, MBNL3, SMPD3, SZT2, SH3GLB2, METTL2B, CYB5R5, ADAM12, NBL1, INHBB, LPIN1, CEMIP, SLC35B4, TMT1A, SHC1,
KCNJ2, ZNF714, GGT6, ATF3, IQGAP3, MYLK4, TPI1, UPF3B, DENND4C, ZBTB14, ZBTB40, IL12RB2, ZNF778, ATRN, ZNF83, NLGN4Y, COL21A1, GNA12, FGF2, SLC7A14, STRN, EIF2S3, TEP1, KHDC1L, LRPAP1,
DOCK2, HADHA, PNMA8B, SNRK, DNAJB2, SFMBT2, PPARA, MOB4, FGF23, PDPK1, RXRA, RABIF, HOXB5, CRIP3, MAPRE1, F11R, SYNPO2, CAPN12, DHX33, APBA1, DPF2, PPP1R14C, ANKRD9, TBC1D24, SRSF7,
ARL17A, CA12, JMY, TENM1, FBXO25, IRF2BP2, B4GALT5, SV2A, HSD17B12, DIO2, PRKD3, MOB3C, ARGFX, AKT2, CEP350, SCMH1, RHOV, SPATA6, UBTD2, SIN3B, CNNM1, GOLGA6L1, CENPK, DYNLT5, NAA40,
CLCN4, MAP7D3, RNF44, PHF20, ARVCF, ACP3, INCA1, IFNG, TRDMT1, ATOH8, RUFY2, PNKD, PAQR7, ADGRE2, GPRC5A, SLC25A41, DDHD2, CXCR4, RCC2, CSRNP1, RTN4RL1, SNRNP48, KCTD9, CAVIN1, POU2AF1,
ARSI, KY, IL2RB, PEAK1, HTR5A, UBR2, TENT4B, RTL9, PODXL, LRRC10, ZNF160, PIK3C2B, PHLDA1, SOD3, PTGES3, ARSD, CENPB, CHRNA7, POU2F1, C16orf54, OR10J1, PHF19, GAGE1, SYT4, C1orf52,
CCDC50, SLC48A1, C20orf203, GLO1, SFN, APOBEC3C, FTO, CXCL9, PREP, ABTB2, PLPP5, IDS, PALM2AKAP2, EFHD1, INTS6, MCC, GPR180, BPNT1, MYADML2, ILF3, AP1S3, PXN, SPATA21, POFUT1, ACTR1A,
DNAL4, LINC02693, SEPTIN14, IKZF1, GINS4, FIBCD1, METTL21A, KLKB1, CAPN5, CBX5, SRCAP, ELAVL3, DDX52, UBE2F, MRO, LRRC10B, KLF10, DUSP16, NKX2-1, SLC7A6, GOLM2, ZFYVE28, CXCR1, TMEM87B, MKRN2,
TRAF4, PIP5K1A, SRD5A3, LONP2, TMIE, PROM2, NFYA, AMER3, HEYL, COL6A1, FAM199X, KIF3B, CPT2, TSPAN11, ATG16L1, CDCP2, CLMN, TP53INP2, TPM3, RND2, BDH1, SNED1, PTOV1, ADAM11, S1PR3,
RIC3, UROC1, USP49, RAB35, PRR18, SULT1E1, KIAA1143, HS3ST5, GALNT3, INPP5E, VPS37A, TIMM10, NPY2R, UNC13B, SLC25A4, LRIG1, QNG1, MECR, ATG2B, CERS6, RASSF8, PAK6, VCL, GPR83, FBXL18,
TSPEAR, DMKN, IFNLR1, INPP4A, GRIK3, FRAS1, UTS2, SPATS2L, VXN, SLC8A1, IL17REL, TOR1AIP2, RILPL1, KREMEN1, HAUS7, RNF180, SP100, GTF3C2, TMEM151B, PKD1, IGF1, PSD, PGM2L1, PGCKA1, SBNO1,
CCDC102A, PCMT1, ICA1L, UNC119, TMEM185B, FLG2, PARP14, GNA13, STEAP2, BUB1B, SERINC5, KRTAP1-5, KDM4D, RAB11A, DCAF1, SMAD7, ALS2CL, PITPNA, PBXIP1, RSBN1, PRR14L, ZBTB5, LPAR5, KL, RAB30,
WNT4, CYP11B1, CHID1, GUCD1, ST8SIA3, BMS1, ANGPTL6, PARD3B, HES2, LIN28B, QRSL1, FHL2, KIAA1614, CHST15, CHD6, PI4K2A, GNB4, MGAT5B, SPRYD7, ZMYM2, MTURN, CNTNAP3B, RMP64, GLIPR2, UNKL,
MXD4, MTHFR, PDP2, ZHX3, ZNF304, ZNF764, CPEB3, HDAC2, CD247, FAM163B, GK5, ZNF362, PRRG1, SYNJ2BP, ZNF696, BCCIP, KATNAL1, PIK3R3, ASCC3, UBIAD1, IL11, NF2, MYCBP2, PDE8A, SLC6A14,
TNRC6B, SMAD4, LTA, CACUL1, NEURL1, CACNA1I, TTBK1, APOBEC3F, AAK1, ALX4, LAPTM4B, MRGPRF, MACF1, LMF2, MEGF10, MAGED2, CHRFAM7A, RUNDC1, SAMD5, PMM2, ATP1B2, ZDHHC5, ZNF24, GALNT2, KPNA6,
PAK2, SASS6, KIF1A, CNGB1, MLXIP, SNPH, FMN1, SLC46A1, OTUB1, PTGER3, SLC25A53, DDR2, CD180, CDKL4, RHOBTB3, SPANXN1, TMTC1, ZCCHC14, IL10RB, PFDN1, KCTD2, FIRRM, KDM2A, BIN3, CPPED1,
SERPINB13, RIPK4, ZC3H6, CDC42EP2, NAV1, SPRYD4, SUPT6H, CASP6, PDK3, PLA2G5, TMEM132E-DT, SLC26A6, NAALADL2, MAPRE2, NEURL1B, N4BP3, PHLDB3, STK16, REEP2, RNF144A, DGAT1, NACC1, CCDC28A, CYP20A1, COG5,
NEK5, RPS6KA6, MXI1, CPE, CA5B, CLCN5, ATP6V0A2, IL36B, TIMP3, CD177, DPH3, FFAR4, CD36, FADS1, MIMS1, PLSCR2, SNX8, GON4L, SAXO6, PRPH, TLR6, TMPRSS11BNL, PTPN3, TBC1D5, ARHGEF3,
ZSCAN32, ESM1, TOB2, SZRD1, TMUB2, SLC7A1, PTGFR, KLF11, MTMR10, AGO1, ADCYAP1R1, CCDC9B, MEF2D, ITGA10, SMCO1, TCEANC2, NSDHL, PLEKHF2, PRR23C, SYT12, TRIM66, ADAP2, SLC24A2, PNMA2, ETV6,
MINDY1, CDC6, HS1BP3, AREL1, TLCD5, KRAS, TMEM229B, FAM174B, CDCP1, ZXDC, SLC28A1, CDC20B, GPR26, TCAP, ZBTB46, SLC38A3, SPATA12, CRTAP, JDP2, IKZF2, SNN, SFMBT1, TULP4, TVP23C, XAF1,
FCGR1A, DBN1, TFCP2L1, RMDN1, AGPAT3, TRMT5, VANGL2, AXL, BLOC1S2, KLF5, ARHGAP35, GBA2, WDR33, NICN1, DYRK2, CD59, GNG7, PLB1, PGM5, DDR1, SLC30A8, NXPH3, FOXI1, LIFR, SGCB,
MFRP, UPP2, PRAMEF8, TBX18, PTP4A1, DCAF10, CNNM3, APBB1, RAB3IP, TUBA8, RBM20, AP5Z1, AGPAT4, MAP3K13, FBXO45, SIGLEC11, AFG2A, SLC25A42, GPSM3, PLXNA2, PACSIN1, GABRA3, PDE10A, KLHL42, EXOC7,
EMP1, STK35, CNTN2, HBEGF, EEPD1, BCLAF3, SBK1, EPS8L3, ACOT13, SFXN5, RALGPS2, FAM169BP, ALOX15, LGALS8, ATP6V0D2, RAB41, PTCD3, GPD1, CYP39A1, PGR, MYADM, C9orf163, ZDHHC20, TAF11, ELP5,
ZNF699, GRK6, ARHGAP26, MCM4, GRIN3A, TMEM123, PTP4A2, SNAPC3, TMC6, ZNF2, ORAI2, SHANK2, HK2, CENPO, ACTR8, ALG9, MYLK3, MCOLN2, CD74, CYP2U1, THSD7A, LOX, LRRK2, PAPLN, GMEB2,
RELCH, FUT8, KCNJ13, RAB39B, LRRC23, OLFML2A, CCDC86, SPAG9, TNFRSF25, SEC62, CDC42BPA, TRAPPC14, RIMKLA, UBXN2B, STK38, UBL4A, CAV2, SIX2, ETS2, CCBE1, ZNF546, BCL9L, DUS4L, REXO1L1P, CCNYL1,
KRT32, CBFA2T2, CTSS, POLE3, GOLGA7B, VPS13B, TMEM245, TXNDC15, ADPRH, SP6, ZFAND4, WASF2, ZSCAN30, PSMF1, OXCT1, ACSS1, ANPEP, KLHDC7A, CREB3L2, ANKRD22, TRMT9B, P2RX7, AADACL3, CLEC2L, FBXW2,
TUSC3, VDR, TXLNA, HEG1, ARID3B, RNF8, LSM14A, ALDH3B2, DNAJC15, CPSF2, ZNF587, MVB12B, ZNHIT6, DIXDC1, SYVN1, TRAF3, TMEM212, PHACTR4, SLC25A12, KLHL28, LONRF2, TACC1, TBC1D3, ABO, SGSM2,
NUDT11, ABCG4, NSD2, GJA3, SPG7, ENTPD1, SPATA13, ANP32E, GPX7, TTC39C, GORASP1, KIF26B, DDX23, LAIR1, SPRING1, SPRY3, SSH1, FAM170B, NUCB1, CAMK2D, RTKN2, RAB3B, BOD1L1, EXOSC1, TMEM236,
CADM1, SOCS4, CNOT6, VSTM4, GNPNAT1, CHD5, B4GALT1, ZNF275, CHST3, DMXL2, OSBPL6, PTAR1, EDA, WBP2NL, CSNK1G1, SLC7A5, MIR1915HG, ANKRD33B, OGA, NEBL, F9, PHETA1, BCL2L15, CLCN6, MTUS2,
RNF121, PPA2, PFKFB2, DUSP19, SLC37A4, ARHGEF18, CALML4, SEZ6L2, ANK1, SETD5, TK2, PYGB, PPP1R27, KNOP1, RPP38-DT, AMOTL1, YIPF6, SAMD13, IL24, KCNK6, CASKIN1, TUBB3, ALDH1B1, FAM107B, NDUFS2,
AARSD1, FBXL22, DDX19A, SLC44A1, STUM, SPTB, ZBTB26, H1-10, MAGED4, RIMBP3, CCL22, OXER1, FGF1, GTF2H5, SLX4, ZSCAN25, LRRC20, AGK, KRT3, ANKRD35, SYNPO2L, RELL1, ALPK3, CYCS, EXTL3,
BMERB1, PTPRT, PTPN21, ANKRD10, POLR3H, TRAK1, ITM2B, LDB1, CBR4, BSPRY, LYST, ZIC2, DOK3, IFNAR1, RNF14, BEND2, LMX1B, TPPP, NIN, CHRM2, ADD3, STAT5B, MKRN1, UBOX5, ZFP36L2,
USP39, KIF15, SPNS2, NUDT18, TRIM14, PAQR6, METTL2A, PSMC2, HRH4, CCR6, ARHGEF33, LRRC56, ADAR, OR56A1, TBC1D3C, CCDC97, LATS1, TAL1, MCFD2, DAPK3, RNF216, DESI2, ANKRD12, PRRC2B, PECAM1,
NDRG1, LACC1, FOXL2, HDAC8, CNP, AJUBA, TRIB1, DNAJC21, DPP10, GARIN1A, FUT4, EID2B, NKX3-1, MPV17, NFAT5, TBC1D25, NFIA, MAP3K3

Gene list: hsa-miR-3135
